regulation of interleukin-23 production
Homo sapiens, Gene Ontology annotations

Any process that modulates the frequency, rate, or extent of interleukin-23 production.

Identifier: GO:0032667
Synonyms: regulation of IL-23 biosynthetic process; regulation of IL-23 production
Parent terms: is a regulation of cytokine production
Regulates: regulates interleukin-23 production
Child terms with annotated genes: negative regulation of interleukin-23 production (2); positive regulation of interleukin-23 production (7)
Aspect: biological process
Evidence codes: IEA electronic annotation

Genes annotated directly (1):
- TGFB1 (transforming growth factor beta 1): involved in, IEA

Further genes annotated to more specific terms (9):
IFNG, IL17RA, RAC1, CLEC7A, TLR4, PLCG2, IL17A, CSF2, MYD88
